GO term: acetyl-CoA transmembrane transporter activity
Species: Candida dubliniensis CD36
Database: Gene Ontology annotations
Description: Enables the transfer of acetyl-CoA from one side of a membrane to the other. Acetyl-CoA is a derivative of coenzyme A in which the sulfhydryl group is acetylated; it is a metabolite derived from several pathways (e.g. glycolysis, fatty acid oxidation, amino-acid catabolism) and is further metabolized by the tricarboxylic acid cycle. It is a key intermediate in lipid and terpenoid biosynthesis.
Identifier: GO:0008521
Parent terms: is a organophosphate ester transmembrane transporter activity; is a nucleobase-containing compound transmembrane transporter activity; is a sulfur compound transmembrane transporter activity
Aspect: molecular function
Evidence codes: IEA electronic annotation

Genes annotated directly (1):
- CD36_44610 (uncharacterized protein): enables, IEA
